# NikR iModulon

Organism: Salmonella enterica Typhimurium LT2
Source: iModulonDB, dataset core
Method: independent component analysis of an RNA expression compendium
Expression variance explained: 0.30%

Member genes:
- STM1255: putative ABC transporter periplasmic binding protein [Amino acid transport and metabolism]
- STM1256: putative ABC transporter [Amino acid transport and metabolism]
- STM1257: putative ABC transporter [Inorganic ion transport and metabolism]
- STM1258: putative ATPase component of ABC-type transport system [Inorganic ion transport and metabolism]
- STM1259: putative ATPase component of ABC-type transport system [Amino acid transport and metabolism]

Category: Uncharacterized
